Propranolol hydrochloride
Homo sapiens, DSigDB

Evidence: text mining of abstracts

Genes named with it (59):
- SCN5A (sodium voltage-gated channel alpha subunit 5): PMID 20159410, 24135497, 22030895, 22030895, 20110334, 20110334
- SLC25A20 (solute carrier family 25 member 20): PMID 20870013, 22409910, 23096601, 20626758, 21851323, 23314545
- BDNF-AS (BDNF antisense RNA): PMID 20510341, 24582917, 23768694, 22824191, 24631486
- NONO (non-POU domain containing octamer binding): PMID 21736560, 20871474, 20529095, 22127436, 23581476, 20139899
- GCG (glucagon): PMID 20871474, 21157309, 23530460, 24701069, 21805045, 22775216
- RHO (rhodopsin): PMID 22040923, 21941501, 23568822, 21988318, 21517962, 21901314
- HTR4 (5-hydroxytryptamine receptor 4): PMID 23593491, 21216339, 23831970, 20951716, 20026371, 19961893
- AGT (angiotensinogen): PMID 21793068, 20870476, 23581476, 22447068, 23067376, 21603596
- LDHA (lactate dehydrogenase A): PMID 21837992, 21452599, 20067865, 21191138, 23767690, 21792365
- SLC7A1 (solute carrier family 7 member 1): PMID 19838684, 21452599, 20067865, 20417698, 23911670, 21216339
- PPARG (peroxisome proliferator activated receptor gamma): PMID 20117846, 21517962, 22259987, 22265022, 20042659, 23528535
- CYGB (cytoglobin): PMID 22445869, 21184751, 22180859, 21504003, 20372009, 22483397
- IL10 (interleukin 10): PMID 21330352, 24214595, 23338711, 20193756, 20193756, 24019886
- POMC (proopiomelanocortin): PMID 20462709, 24314162, 22236039, 21783176, 21722303, 21205416
- REG3A (regenerating family member 3 alpha): PMID 23369213, 21510760, 20600248, 22381018, 20231281, 20231281
- SGSM3 (small G protein signaling modulator 3): PMID 23970933, 23058054, 23408436, 23530460, 22202599, 20361987
- CASP3 (caspase 3): PMID 24296797, 21255576, 24033364, 23080133, 23217879, 24662949
- WDTC1 (WD and tetratricopeptide repeats 1): PMID 22940600, 21718289, 24020447, 21914456, 21112754
- LEP (leptin): PMID 23553797, 24250662, 22465165, 20554934, 19698760, 24019886
- ATP8A2 (ATPase phospholipid transporting 8A2): PMID 22871053, 22940600, 24418022, 24741989, 23394803, 23314545
- AURKB (aurora kinase B): PMID 23253664, 22647273, 19444233, 20399918, 20921947, 24553185
- GJA1 (gap junction protein alpha 1): PMID 23206241, 20499050, 20966593, 20966593, 24614323
- ACKR5 (atypical chemokine receptor 5): PMID 20132473, 24560961, 22841997, 21525267, 20978230, 20978230
- ALB (albumin): PMID 24813111, 20138813, 22867272, 20583214, 24666938, 21873448
- MMP9 (matrix metallopeptidase 9): PMID 20117846, 22259987, 22203431, 21571320, 19925785, 24135743
- IL6 (interleukin 6): PMID 25033380, 21865739, 23051896, 22743370, 24432369, 22841997
- EDN1 (endothelin 1): PMID 22013615, 20529095, 24188042, 21603596, 22449375, 20921947
- P2RY2 (purinergic receptor P2Y2): PMID 19074531, 21486761, 21486761, 23295260, 21514126
- TP53 (tumor protein p53): PMID 23092836, 23287463, 24389287, 23217879, 23933481
- IGFBP1 (insulin like growth factor binding protein 1): PMID 21874030, 21874030, 23528535, 20739470, 22640814
- SLC6A3 (solute carrier family 6 member 3): PMID 21621520, 22218420, 22218420, 21677169, 21464333
- FGF13 (fibroblast growth factor 13): PMID 19778180, 24427325, 20456345, 24126345, 23286484
- MMP2 (matrix metallopeptidase 2): PMID 22203431, 20456345, 20732454, 19944145, 20629735, 21042766
- EGFR (epidermal growth factor receptor): PMID 24349439, 20554760, 20977754, 24597955, 24932579, 23977191
- NR3C1 (nuclear receptor subfamily 3 group C member 1): PMID 21203694, 22253850, 22750445, 22900007, 22305719
- DSC2 (desmocollin 2): PMID 21463679, 23482316, 23248967, 21235472, 19748558, 23351981
- DDR2 (discoidin domain receptor tyrosine kinase 2): PMID 24170638, 22308258, 18832434, 21132126, 20554934, 22933300
- VIP (vasoactive intestinal peptide): PMID 21571312, 20150881, 24041922, 24041922, 21514126
- IL4 (interleukin 4): PMID 23849630, 23811546, 23507624, 20193756, 24019886, 23182714
- CDT1 (chromatin licensing and DNA replication factor 1): PMID 23287463, 21640186, 21640186, 23794039, 23402975, 23402975
- ADCY8 (adenylate cyclase 8): PMID 22457517, 20937570, 24259461, 23488860, 21526975, 23373597
- MAPK3 (mitogen-activated protein kinase 3): PMID 21078978, 20935206, 24768830, 20042659, 23585898, 24553734
- ACOX2 (acyl-CoA oxidase 2): PMID 22452333, 23600391, 23139604, 24634596, 23435915, 24468189
- OPTN (optineurin): PMID 23051896, 23225243, 20826776, 19926732, 24555849
- EPHB2 (EPH receptor B2): PMID 24391566, 21256934, 23286511, 22353526, 24905583, 22122228
- CFB (complement factor B): PMID 22303592, 22594137, 18832434, 24832816, 23647686, 20496460
- CYP2C8 (cytochrome P450 family 2 subfamily C member 8): PMID 24296842, 21184751, 22830437, 19853591, 19853591, 19853591
- ISYNA1 (inositol-3-phosphate synthase 1): PMID 21073474, 24395610, 24395610, 24395610, 23685048
- INS (insulin): PMID 21541209, 24842358, 20871474, 20555027, 22492691, 22227600
- CYREN (cell cycle regulator of NHEJ): PMID 22844824, 24381546, 21673014, 23257321, 21716833, 23306960
- CSF2RA (colony stimulating factor 2 receptor subunit alpha): PMID 23433451, 23373597, 23735844, 24930514, 22066694, 21514126
- TNF (tumor necrosis factor): PMID 23338711, 23049757, 24412598, 23785004, 20602110, 22841997
- VEGFA (vascular endothelial growth factor A): PMID 23303344, 23291092, 24314187, 23909679, 21988318, 23092836
- GCH1 (GTP cyclohydrolase 1): PMID 24837703, 23000507, 23180813, 22869347, 21409840, 22241166
- ACE (angiotensin I converting enzyme): PMID 20870476, 21909000, 21357335, 24450223, 22972146, 21098754
- PCNA (proliferating cell nuclear antigen): PMID 21615725, 20082593, 21602139, 19686328, 19944145, 20629735
- RNASEH2A (ribonuclease H2 subunit A): PMID 20826776, 21177286, 21177286, 20424515, 20424515, 23194475
- IDE (insulin degrading enzyme): PMID 23768694, 22824191, 21051529, 24037783, 20847309, 23194475
- ICAM1 (intercellular adhesion molecule 1): PMID 25033380, 23049757, 23896303, 21950592, 21950592, 20361987
